Organism: Macaca mulatta
Source: Gene Ontology annotations
Aspect: cellular component
Evidence codes: IEA electronic annotation

Genes annotated directly (2):
- LAMB2 (laminin subunit beta 2): part of, IEA
- LAMC1 (laminin subunit gamma 1): part of, IEA

GO term: laminin-121 trimer
A laminin complex composed of alpha1, beta2 and gamma1 polypeptide chains.
Identifier: GO:0005608
Synonyms: laminin-121 complex; laminin-3 complex
Parent terms: is a laminin trimer
